Organism: Homo sapiens
Source: Harmonizome dataset NURSA Protein Complexes
Set type: protein complex
Association: protein-protein complex associations by identification of protein in complex recovered using IP-MS
Measurement: protein complex by immuno-precipitation followed by mass spectrometry

Genes (130):
- INTS6 (integrator complex subunit 6)
- PCBP2 (poly(rC) binding protein 2)
- RPL18 (ribosomal protein L18)
- DHX9 (DExH-box helicase 9)
- RUVBL2 (RuvB like AAA ATPase 2)
- DDB1 (damage specific DNA binding protein 1)
- DSP (desmoplakin)
- RPL13 (ribosomal protein L13)
- WBP11 (WW domain binding protein 11)
- PRPF6 (pre-mRNA processing factor 6)
- MYO18A (myosin XVIIIA)
- INTS5 (integrator complex subunit 5)
- HCFC1 (host cell factor C1)
- RBM39 (RNA binding motif protein 39)
- DDX46 (DEAD-box helicase 46)
- RAD50 (RAD50 double strand break repair protein)
- PBRM1 (polybromo 1)
- RPL4 (ribosomal protein L4)
- CCDC6 (coiled-coil domain containing 6)
- TTLL8 (tubulin tyrosine ligase like 8)
- RPL3 (ribosomal protein L3)
- STRN (striatin)
- EEF1G (eukaryotic translation elongation factor 1 gamma)
- HNRNPA1 (heterogeneous nuclear ribonucleoprotein A1)
- SLC25A37 (solute carrier family 25 member 37)
- HSPA1B (heat shock protein family A (Hsp70) member 1B)
- TOP2A (DNA topoisomerase II alpha)
- C4B (complement C4B (Chido/Rodgers blood group))
- ABCA13 (ATP binding cassette subfamily A member 13)
- SYTL4 (synaptotagmin like 4)
- PLXNB1 (plexin B1)
- ARID3A (AT-rich interaction domain 3A)
- EFTUD2 (elongation factor Tu GTP binding domain containing 2)
- CNOT1 (CCR4-NOT transcription complex subunit 1)
- SYNE2 (spectrin repeat containing nuclear envelope protein 2)
- PUF60 (poly(U) binding splicing factor 60)
- POLDIP3 (DNA polymerase delta interacting protein 3)
- USP9X (ubiquitin specific peptidase 9 X-linked)
- TOPORS (TOP1 binding arginine/serine rich protein, E3 ubiquitin ligase)
- ELOA (elongin A)
- HNRNPK (heterogeneous nuclear ribonucleoprotein K)
- DDX5 (DEAD-box helicase 5)
- TRIM21 (tripartite motif containing 21)
- RPS8 (ribosomal protein S8)
- HSP90AA1 (heat shock protein 90 alpha family class A member 1)
- YBX1 (Y-box binding protein 1)
- YWHAE (tyrosine 3-monooxygenase/tryptophan 5-monooxygenase activation protein epsilon)
- EEF1A2 (eukaryotic translation elongation factor 1 alpha 2)
- SFPQ (splicing factor proline and glutamine rich)
- DDX21 (DExD-box helicase 21)
- GRID2 (glutamate ionotropic receptor delta type subunit 2)
- GOLGA2 (golgin A2)
- U2AF1 (U2 small nuclear RNA auxiliary factor 1)
- DNAH2 (dynein axonemal heavy chain 2)
- HSP90B1 (heat shock protein 90 beta family member 1)
- BAAT (bile acid-CoA:amino acid N-acyltransferase)
- NPM1 (nucleophosmin 1)
- PQBP1 (polyglutamine binding protein 1)
- TOP2B (DNA topoisomerase II beta)
- NF1 (neurofibromin 1)
- DDX17 (DEAD-box helicase 17)
- ACTB (actin beta)
- RPL29 (ribosomal protein L29)
- CALD1 (caldesmon 1)
- RPL6 (ribosomal protein L6)
- SEPTIN2 (septin 2)
- MKI67 (marker of proliferation Ki-67)
- GATAD2A (GATA zinc finger domain containing 2A)
- ARHGEF2 (Rho/Rac guanine nucleotide exchange factor 2)
- HSPA8 (heat shock protein family A (Hsp70) member 8)
- TARDBP (TAR DNA binding protein)
- INTS3 (integrator complex subunit 3)
- PARG (poly(ADP-ribose) glycohydrolase)
- ACACA (acetyl-CoA carboxylase alpha)
- ZC3HAV1 (zinc finger CCCH-type containing, antiviral 1)
- KIF23 (kinesin family member 23)
- MAPKAPK2 (MAPK activated protein kinase 2)
- NUMA1 (nuclear mitotic apparatus protein 1)
- SF3B1 (splicing factor 3b subunit 1)
- HSPA5 (heat shock protein family A (Hsp70) member 5)
- EXOSC9 (exosome component 9)
- XPO4 (exportin 4)
- HSPA1L (heat shock protein family A (Hsp70) member 1 like)
- MATR3 (matrin 3)
- LMNA (lamin A/C)
- HSPA6 (heat shock protein family A (Hsp70) member 6)
- H1-3 (H1.3 linker histone, cluster member)
- RFC3 (replication factor C subunit 3)
- EIF4G1 (eukaryotic translation initiation factor 4 gamma 1)
- BEND5 (BEN domain containing 5)
- NDRG1 (N-myc downstream regulated 1)
- EIF2S1 (eukaryotic translation initiation factor 2 subunit alpha)
- HNRNPU (heterogeneous nuclear ribonucleoprotein U)
- KIF2C (kinesin family member 2C)
- MAD1L1 (mitotic arrest deficient 1 like 1)
- EXOSC6 (exosome component 6)
- H1-1 (H1.1 linker histone, cluster member)
- TRIM33 (tripartite motif containing 33)
- KARS1 (lysyl-tRNA synthetase 1)
- CHERP (calcium homeostasis endoplasmic reticulum protein)
- ALDOA (aldolase, fructose-bisphosphate A)
- SEPTIN9 (septin 9)
- RBM25 (RNA binding motif protein 25)
- RPLP0 (ribosomal protein lateral stalk subunit P0)
- ANXA2 (annexin A2)
- HNRNPR (heterogeneous nuclear ribonucleoprotein R)
- PARP1 (poly(ADP-ribose) polymerase 1)
- INTS4 (integrator complex subunit 4)
- TCOF1 (treacle ribosome biogenesis factor 1)
- SRRM1 (serine and arginine repetitive matrix 1)
- RRN3 (RNA polymerase I transcription factor RRN3)
- SF3B4 (splicing factor 3b subunit 4)
- RFC2 (replication factor C subunit 2)
- INTS1 (integrator complex subunit 1)
- INTS7 (integrator complex subunit 7)
- SMARCA5 (SNF2 related chromatin remodeling ATPase 5)
- PRR16 (proline rich 16)
- HSP90AB1 (heat shock protein 90 alpha family class B member 1)
- EIF4A2 (eukaryotic translation initiation factor 4A2)
- ACTL6A (actin like 6A)
- INTS2 (integrator complex subunit 2)
- RPL7A (ribosomal protein L7a)
- ANXA1 (annexin A1)
- SNRNP200 (small nuclear ribonucleoprotein U5 subunit 200)
- MOCOS (molybdenum cofactor sulfurase)
- ACTC1 (actin alpha cardiac muscle 1)
- EEF1D (eukaryotic translation elongation factor 1 delta)
- NOLC1 (nucleolar and coiled-body phosphoprotein 1)
- RACGAP1 (Rac GTPase activating protein 1)
- NUCLEOLIN (nucleolin multifunctional protein)

Set: SC-28748 (TGFB1I1)
